Organism: Mus musculus
Source: RegNetwork

Targets (15):
Aurka, Cdc20, Cdk1, Cdk5, Dlg4, Ewsr1, Foxo1, Fzr1, Ncoa3, Nfe2, Ripk1, Sertad1, Ssbp3, Tlx3, Zbtb3

Regulator: Sirt2 (sirtuin 2)
